nuclear exosome (RNase complex)
Mus musculus, Gene Ontology annotations

A ribonuclease complex that has 3-prime to 5-prime processive and distributive hydrolytic exoribonuclease activity and endoribonuclease activity, producing 5-prime-phosphomonoesters. Participates in a multitude of cellular RNA processing and degradation events preventing nuclear export and/or translation of aberrant RNAs. Restricted to processing linear and circular single-stranded RNAs (ssRNA) only. RNAs with complex secondary structures may have to be unwound or pre-processed by co-factors prior to entering the complex, esp if the 3-prime end is structured.

Identifier: GO:0000176
Synonyms: eukaryotic exosome multienzyme ribonuclease complex; nuclear exosome (ribonuclease complex); nuclear exosome multienzyme ribonuclease complex
Parent terms: is a exosome (RNase complex); is a nuclear protein-containing complex; part of nuclear lumen
Child terms with annotated genes: nucleolar exosome (RNase complex) (10)
Aspect: cellular component
Evidence codes: IBA biological aspect of ancestor; IEA electronic annotation; ISO sequence orthology; ISS sequence or structural similarity; NAS non-traceable author statement

Genes annotated directly (15):
- Exosc7 (exosome component 7): part of, NAS PMID:20531386; IBA
- Exosc5 (exosome component 5): part of, NAS PMID:20531386; IBA
- Mphosph6 (M phase phosphoprotein 6): colocalizes with, IEA; ISO
- Mtrex (Mtr4 exosome RNA helicase): colocalizes with, ISS; IEA; ISO
- Nvl (nuclear VCP-like): colocalizes with, ISS; IEA; ISO
- Exosc3 (exosome component 3): part of, NAS PMID:20531386; IBA; IEA; ISO
- Exosc2 (exosome component 2): part of, NAS PMID:20531386; IBA; IEA; ISO
- Exosc6 (exosome component 6): part of, NAS PMID:20531386; IBA
- Wdr74 (WD repeat domain 74): colocalizes with, ISS; IEA; ISO
- Exosc4 (exosome component 4): part of, NAS PMID:20531386; IBA
- Exosc9 (exosome component 9): part of, NAS PMID:20531386; IBA; IEA; ISO
- Exosc1 (exosome component 1): part of, NAS PMID:20531386; IBA
- Exosc10 (exosome component 10): part of, NAS PMID:20531386; IEA; ISS; IBA; 1 more
- Exosc8 (exosome component 8): part of, NAS PMID:20531386; IBA
- Dis3 (DIS3 homolog, exosome endoribonuclease and 3'-5' exoribonuclease): part of, NAS PMID:20531386; ISS; IBA; IEA; 1 more
